# choriocarcinoma

Organism: Rattus norvegicus
Source: Alliance of Genome Resources disease annotations
Evidence codes: IEA electronic annotation

A placenta cancer that has material basis in trophoblastic cells.

Associated genes (10):
- Alpl (alkaline phosphatase, biomineralization associated): implicated via orthology, IEA based on PHO8 (Sce)
- Timp3 (TIMP metallopeptidase inhibitor 3): marker via orthology, IEA based on TIMP3 (Hsa)
- Akp3 (alkaline phosphatase 3, intestine, not Mn requiring): implicated via orthology, IEA based on PHO8 (Sce)
- Igf2 (insulin-like growth factor 2): implicated via orthology, IEA based on IGF2 (Hsa)
- Pdgfb (platelet derived growth factor subunit B): marker via orthology, IEA based on PDGFB (Hsa)
- Insr (insulin receptor): implicated via orthology, IEA based on INSR (Hsa)
- Fgf8 (fibroblast growth factor 8): marker via orthology, IEA based on FGF8 (Hsa)
- Pdgfrb (platelet derived growth factor receptor beta): marker via orthology, IEA based on PDGFRB (Hsa)
- Alpi (alkaline phosphatase, intestinal): implicated via orthology, IEA based on PHO8 (Sce)
- Alpp (alkaline phosphatase, placental): implicated via orthology, IEA based on PHO8 (Sce)

Further genes annotated to more specific terms (1):
Gpc3

Identifier: DOID:3594
Synonyms: Choriocarcinomas; chorioepithelioma
Parent terms: is a placenta cancer; is a adenocarcinoma; is a trophoblastic neoplasm
Child terms with annotated genes: placental site trophoblastic tumor (1)
